# gamma-butyrobetaine dioxygenase activity

Organism: Candida tropicalis MYA-3404
Source: Gene Ontology annotations
Aspect: molecular function
Evidence codes: IEA electronic annotation

Catalysis of the reaction: 2-oxoglutarate + 4-(trimethylammonio)butanoate + O2 = carnitine + CO2 + succinate.

Genes annotated directly (1):
- CTRG_04972 (uncharacterized protein): enables, IEA

Identifier: GO:0008336
Synonyms: g-butyrobetaine dioxygenase activity; gamma-butyrobetaine,2-oxoglutarate dioxygenase activity
Parent terms: is a 2-oxoglutarate-dependent dioxygenase activity
